# establishment of protein localization to vacuole

Organism: Mus musculus
Source: miEAA, miRPathDB GO Biological process mature

microRNAs (6):
- mmu-miR-141-3p
- mmu-miR-615-5p
- mmu-miR-200a-3p
- mmu-miR-448-3p
- mmu-miR-669i
- mmu-miR-669j
